GO term: L-serine O-acetyltransferase activity
Species: Schizosaccharomyces pombe
Database: Gene Ontology annotations
Description: Catalysis of the reaction: L-serine + acetyl-CoA = O-acetyl-L-serine + CoA.
Identifier: GO:0009001
Parent terms: is a serine O-acyltransferase activity; is a O-acetyltransferase activity; is a amino acid acyltransferase activity
Aspect: molecular function
Evidence codes: IBA biological aspect of ancestor; IEA electronic annotation

Genes annotated directly (2):
- cys2 (homoserine O-acetyltransferase): enables, IBA
- SPOM_SPAC1039.08 (serine acetyltransferase): enables, IEA; IBA
